# increased glioma incidence

Organism: Mus musculus
Source: Mouse Genome Informatics, Mammalian Phenotype annotations of single-gene genotypes

greater than the expected number of tumors that arise from glial cells, non-neuronal cells of the nervous tissue, occurring in a specific population in a given time period

Genes whose perturbation gives this phenotype (1):
- Sptbn1 (spectrin beta, non-erythrocytic 1): Sptbn1<tm1Mish>/Sptbn1<+> PMID:20739274

Identifier: MP:0010278
Parent terms: is a increased nervous system tumor incidence
